Organism: Homo sapiens
Source: Harmonizome dataset GO Molecular Function Annotations 2015
Set type: molecular function

Genes (14):
PLA2G15, PNPLA8, ENPP2, LYPLAL1, CLC, ASPG, LYPLA1, PNPLA6, MGLL, PLA2G4F, PLB1, LGALS13, PLA2G4A, PNPLA7

Set: lysophospholipase activity
Catalysis of the reaction: 2-lysophosphatidylcholine + H2O = glycerophosphocholine + a carboxylate. (Gene Ontology, GO_0004622)
Link: http://amigo.geneontology.org/amigo/term/GO:0004622
